Organism: Homo sapiens
Source: Harmonizome dataset InterPro Predicted Protein Domain Annotations
Set type: protein domain
Association: protein-protein domain associations by sequence similarity to domain signatures
Measurement: association by computational motif search

Genes (10):
CTSZ, CTSH, CTSS, CTSC, CTSL, CTSW, CTSV, CTSB, TINAG, CTSK

Set: Cysteine peptidase, asparagine active site
Link: https://www.ebi.ac.uk/interpro/entry/IPR025661
